# adherens junction

Organism: Dictyostelium discoideum
Source: Gene Ontology annotations
Aspect: cellular component
Evidence codes: IBA biological aspect of ancestor; IDA direct assay

A cell-cell junction composed of the epithelial cadherin-catenin complex. The epithelial cadherins, or E-cadherins, of each interacting cell extend through the plasma membrane into the extracellular space and bind to each other. The E-cadherins bind to catenins on the cytoplasmic side of the membrane, where the E-cadherin-catenin complex binds to cytoskeletal components and regulatory and signaling molecules.

Genes annotated directly (1):
- aarA (hypothetical protein): is active in, IDA (existence starts and ends during sorocarp stalk development) PMID:11130075

Genes annotated directly: is active in, IBA (4):
DDB_G0281499, fip-1, fip-2, vinA

Identifier: GO:0005912
Synonyms: cell-cell adherens junction
Parent terms: is a cell-cell junction
